# Common myeloid progenitor cell, Undefined

Organism: Homo sapiens
Source: CellMarker 2.0
Tissue: Undefined
Condition: normal

Marker genes (7):
- CD34 (CD34 molecule): company (PMID )
- CD38 (CD38 molecule): company (PMID )
- CD7 (CD7 molecule): company (PMID )
- CD45RA: company (PMID )
- MME (membrane metalloendopeptidase): reported as CD10; company (PMID )
- FLT3 (fms related receptor tyrosine kinase 3): reported as CD135; company (PMID )
- THY1 (Thy-1 cell surface antigen): reported as CD90; company (PMID )

Cell Ontology: CL:0000049
